Phenotype: protein mislocalized to nucleus during meiosis I
Species: Schizosaccharomyces pombe
Database: PomBase single-locus phenotype annotations
Description: A cell phenotype in which a protein that is not normally found in the nucleus is observed there during the first meiotic nuclear division.
Identifier: FYPO:0003454
Synonyms: ectopic protein localization to nucleus during meiosis I; protein mislocalised to nucleus during meiosis I; protein mislocalized to nucleus during first meiotic nuclear division
Parent terms: is a protein mislocalized to nucleus

Genes whose perturbation gives this phenotype (1):
- cdc2 (cyclin-dependent protein kinase Cdk1/Cdc2): cdc2-N22 (amino_acid_mutation, Not assayed or wild type, microscopy) PMID:20970342
